Kinase: ERN1 (endoplasmic reticulum to nucleus signaling 1)
Organism: Homo sapiens
Source: KEA3, mentha library
Content: binding partners from mentha

Interacting proteins (28):
- BAX (BCL2 associated X, apoptosis regulator)
- COPS5 (COP9 signalosome subunit 5)
- DERL1 (derlin 1)
- DERL3 (derlin 3)
- ERN1 (endoplasmic reticulum to nucleus signaling 1)
- FBXO11 (F-box protein 11)
- HSP90AA1 (heat shock protein 90 alpha family class A member 1)
- HSPA5 (heat shock protein family A (Hsp70) member 5)
- LYPD4 (LY6/PLAUR domain containing 4)
- MAP3K5 (mitogen-activated protein kinase kinase kinase 5)
- NTAQ1 (N-terminal glutamine amidase 1)
- OTUB1 (OTU deubiquitinase, ubiquitin aldehyde binding 1)
- PSEN1 (presenilin 1)
- RIPK1 (receptor interacting serine/threonine kinase 1)
- RNF13 (ring finger protein 13)
- SCGB2A2 (secretoglobin family 2A member 2)
- SEL1L (SEL1L adaptor subunit of SYVN1 ubiquitin ligase)
- SRPK2 (SRSF protein kinase 2)
- STUB1 (STIP1 homology and U-box containing protein 1)
- SYVN1 (synoviolin 1)
- TAOK3 (TAO kinase 3)
- TP53 (tumor protein p53)
- TRAF2 (TNF receptor associated factor 2)
- TRAF6 (TNF receptor associated factor 6)
- UBC (ubiquitin C)
- UCHL1 (ubiquitin C-terminal hydrolase L1)
- USP14 (ubiquitin specific peptidase 14)
- ZNRF4 (zinc and ring finger 4)
